Compound: PD233411
Species: Homo sapiens
Database: Probes & Drugs

Targets (4):
- RORC (RAR related orphan receptor C): biochemical pActivity 4.75
- NPC1 (NPC intracellular cholesterol transporter 1): biochemical pActivity 5.45
- AMPC: biochemical pActivity 5.1
- RAB9A (RAB9A, member RAS oncogene family): biochemical pActivity 5.5
